JHUEM2
Homo sapiens, Harmonizome dataset CCLE Cell Line Gene Expression Profiles

A immortal human uterus-derived cell line cell that has the characteristics: Japanese endometrioid adenocarcinoma. (Cell Line Ontology, CLO_0050874)

Set type: cell line
Association: gene-cell line associations by differential expression of gene across cell lines
Measurement: gene expression by microarray

High expression (320):
TNMD, TRUB1, KLF14, SP7, ATRNL1, WIF1, EDN3, GAD1, RALBP1, FAM204A, CCDC148, TMEM131, TWSG1, SUPT4H1, DESI2, PCGF5, ASPHD2, TANK, OGFOD1, MARCHF5, HABP4, HEXIM1, CRYBA4, MT1M, DDIT4L,
ZNRF3, GTF2A1, MAP4K3, DHX8, BBS2, ZNF831, PCDH19, NAPG, ZIC4, ZIC1, TDRD1, KLHDC10, CYB5R2, AMOTL1, CPA2, FUOM, LEMD3, UBE2D1, PRIM2, FHIP2A, SEPTIN2, CEP78, LOC90784, EDARADD, MYO3B,
CDC14B, SERTAD2, SF3B1, TNFRSF19, ZNF597, NRAD1, UBR3, TRMT61B, FGFR2, NFIA, CEP112, HDAC8, B3GALNT2, ARID5B, CAMK1D, AFF4, FAS, PKP4, HECTD2, ETV4, ITGAV, NKD1, HIF1AN, ZNF280A, CGRRF1,
CUEDC2, FNDC3A, FAM171B, CLXN, STX6, BMPR1A, TMEM41B, CNDP1, H1-1, LOC100505784, SP5, MALT1, CSGALNACT2, BRD7, RSU1, RUFY2, LZTS2, LOC283070, RAB11FIP2, PRXL2C, TELO2, ZCCHC12, HSF5, HSDL1, SLF2,
TSC22D1, IDE, HOMER1, SHC1, TSPAN6, MSX1, SEC14L4, HOXC12, GAREM2, CNOT9, BMPR2, PON2, C18orf54, MEOX1, ZC3H15, RTKN2, BARX1, SPRY1, VLDLR, CCDC88A, HAPSTR1, MMADHC, IFT54, CDK16, LOC728730,
FAM43B, TMEM178A, CPA5, NREP, HDDC2, POC1B, MAML2, UNKL, INA, C22orf31, EMILIN3, MGRN1, PPP1R12B, WDR35, TIMM23, ANKRD1, DOCK1, OTX1, PRELID2, MARCHF7, ZMYND11, APCDD1, PLCG1, LINC00327, ING5,
SSB, IVNS1ABP, AFG2A, DNASE2B, ADAM2, C2orf69, FKBP7, MIR1915HG, HNRNPLL, KREMEN1, NRBP1, ODAD2, RAB1A, VASH2, HOXC13, TTC28, MC1R, UBXN4, THNSL2, TMEM35A, GCK, FAM168B, LGALS8, TIMM17A, PCDHAC2,
SLC6A16, DLX6, FLJ41757, MSRB3, DLX5, TMSB10, SRRD, SKIDA1, DEXI, TCEAL9, CSRNP2, ZNF599, FUS, MT1G, BTRC, BAG2, SAMD8, MTMR2, ARG1, SEMA4C, MLLT10, NAB2, ACTA2, CENPF, PRDX3,
LMBR1, GLB1L, TNKS2, ABI2, ACVR1, TPST2, ADGRA3, ERLIN1, BOLA3-DT, TP53I3, ERO1B, TSC22D1-AS1, EMX2OS, GNAS, MORC2, PIMREG, ARHGAP36, MYCN, PRPF40A, TTL, PANK1, ARL5B, PHYH, EFS, CDHR1,
APAF1, GTF3C3, ZNF660, MYCNOS, OTX2, PAX2, SEPTIN10, EXOC5, IFT38, ZNF695, GPALPP1, ZNF561, BMS1, COLEC11, TCF7, LIX1, FAM9C, CCNJ, STK36, MCTP2, CERS6, ADO, EMX2, PDE4D, ARL4C,
LCA5, C5orf24, RTL5, LOC284023, C1orf87, NUDT21, DPYSL4, LUC7L, SEPTIN4, LOC286370, HADHB, MYL12B, PTCH1, USP34, MARVELD1, FAM53A, NUFIP1, AXIN2, ANKRD45, PAFAH1B2, MKX, PATJ, SPRY4, RBPMS2, GPX7,
ZNF518B, DENND10P1, WWC2, CRY1, DDHD1, KLHL42, MT1X, LOC100130950, RNF2, YME1L1, BRICD5, UBE2Q1, SUMO1, SPRY3, ULBP3, DRAXIN, IFNA10, RAB18, HYAL2, HOATZ, NUDT9P1, UGGT1, TSPOAP1, BCL9, PSME4,
ENC1, NUP133, ZNF788P, MTMR4, MAPK8, PIP5K1A, HCCS, SOST, POTEKP, MRTFB, INTS6L, ECD, SOCS1, SALL4, ZNF37BP, ZNF32, COL18A1-AS1, NEBL, ALS2, VCL

Low expression (178):
SPTY2D1, FOXP1, ZNF214, VPS9D1, TTTY11, OR51B4, SOSTDC1, PNLIPRP1, CRTC1, ST7-OT4, RASGRP4, MRPS33, LGALS14, PCP2, LETMD1, ALPP, SCN10A, SEC31A, NKAIN4, ZNF512, CSDC2, C1QTNF4, LDAH, RIIAD1, ZNF544,
HMGA1, RFPL1, LPL, TBC1D22B, TREM1, H4C5, LYPLAL1, UTF1, ANO3, GARIN4, LINGO2, KERA, SEC11C, NPY6RP, MTERF1, FOXP1-IT1, BCL2L10, GPR15, MRPS10, TRIM36, MLH1, RASSF9, TLR9, IFT70A, ZNF671,
TAT, SERPINB10, SVIP, DOK2, MYH1, STYXL1, CCDC57, TMEM62, HDDC3, CBR3-AS1, C20orf202, FEZF2, SLC35H1, ABTB2, NKAPP1, VNN2, CXXC5, GPR4, MAP3K13, EHHADH, WBP2, RECQL5, WDTC1, FAM24B, UBQLNL,
SPNS3, GCA, SYNDIG1, OXR1, KCNC3, HOXA-AS3, CCL5, SMOC2, AHR, RLBP1, RFTN2, HDAC6, LRTM2, SLC9C2, DNAJB8-AS1, LOC100506713, AKR1D1, MNDA, CCDC185, REXO1, LINC00526, EPM2AIP1, CDSN, KRT19P2, LOC257396,
AKR1C4, TSSK4, IAPP, C16orf54, SERPINC1, PPFIA2, G6PC1, SYNE3, PGLS, PDE11A, INSR, P3H2, SPACA7, SOX6, TNNI2, TNFRSF11A, NR6A1, NANOS3, NEFM, PTGER3, GRIP2, PRM2, MEPCE, RALGAPB, ZMIZ2,
AWAT1, CNTNAP5, ZCWPW1, CELF6, LOC100506974, EXOC3L1, YARS1, DRD2, FIGN, AKR1B1, MTMR9LP, OR10H3, FTCDNL1, KIF13B, LOC728819, VNN1, ISL2, LOC100507065, TBKBP1, RICTOR, SCAF1, PIWIL1, MIF4GD, LRCH4, LOC286083,
NPAS3, ENOX2, PPP4R1L, FAM215A, IGLV1-40, ADRA2B, LNX1, EIF6, SLC4A9, OGFOD2, RIOK3, ALKBH3, USP53, SMDT1, STK26, LOC100507630, LINC00347, CLRN1, RIOX1, SIK1, TGM1, PRDM13, ESRG, CR1, CLEC1B,
UCN3, ALCAM, NR3C1
